# lncRNA transcription

Organism: Rattus norvegicus
Source: Gene Ontology annotations
Aspect: biological process
Evidence codes: ISO sequence orthology

The transcription of lncRNAs, non-coding RNAs over 200 nucleotides in length, from a DNA template.

Genes annotated directly: acts upstream of or within, ISO (4):
- Celf3 (CUGBP, Elav-like family member 3)
- Iqch (IQ motif containing H)
- Nfatc2 (nuclear factor of activated T-cells 2)
- Topaz1 (testis and ovary specific TOPAZ 1)

Identifier: GO:0140742
Parent terms: is a DNA-templated transcription
